# negative regulation of hormone secretion

Organism: Macaca mulatta
Source: Gene Ontology annotations
Aspect: biological process
Evidence codes: IEA electronic annotation

Any process that stops, prevents, or reduces the frequency, rate or extent of the regulated release of a hormone from a cell.

Genes annotated directly (2):
- GNAQ (G protein subunit alpha q): involved in, IEA
- GNAI1 (G protein subunit alpha i1): involved in, IEA

Further genes annotated to more specific terms (24):
- ADRA2A (adrenoceptor alpha 2A)
- CCN3 (cellular communication network factor 3)
- CHGA (chromogranin A)
- CRHBP (corticotropin releasing hormone binding protein)
- CRY1 (cryptochrome circadian regulator 1)
- CRY2 (cryptochrome circadian regulator 2)
- FAM3D (FAM3 metabolism regulating signaling molecule D)
- FFAR4 (free fatty acid receptor 4)
- GJA1 (gap junction protein alpha 1)
- GNAO1 (G protein subunit alpha o1)
- GNAZ (G protein subunit alpha z)
- INHBB (inhibin subunit beta B)
- IRS1 (insulin receptor substrate 1)
- KCNB1 (potassium voltage-gated channel subfamily B member 1)
- KCNK9 (potassium two pore domain channel subfamily K member 9)
- KLF7 (KLF transcription factor 7)
- LEP (leptin)
- NPVF (neuropeptide VF precursor)
- RAB11FIP1 (RAB11 family interacting protein 1)
- RAB11FIP3 (RAB11 family interacting protein 3)
- RAB11FIP5 (RAB11 family interacting protein 5)
- REST (RE1 silencing transcription factor)
- SIRT4 (sirtuin 4)
- SRRM3 (serine/arginine repetitive matrix 3)

Identifier: GO:0046888
Synonyms: down regulation of hormone secretion; down-regulation of hormone secretion; downregulation of hormone secretion
Parent terms: is a negative regulation of cell communication; is a negative regulation of signaling; is a regulation of hormone secretion; is a negative regulation of secretion by cell
Regulates: negatively regulates hormone secretion
Child terms with annotated genes: negative regulation of gonadotropin secretion (3); negative regulation of adiponectin secretion (3); negative regulation of peptide hormone secretion (15); negative regulation of steroid hormone secretion (3)
